Disease: vitamin D-dependent rickets type 1B
Species: Homo sapiens
Database: Alliance of Genome Resources disease annotations
Description: A vitamin D-dependent rickets that is characterized by abnormally low levels of calcitriol and that has material basis in homozygous, compound heterozygous, or heterozygous mutation in the CYP2R1 gene on chromosome 11p15.
Identifier: DOID:0080887
Synonyms: CYP2R1-RELATED CONDITION; pseudovitamin D3 deficiency rickets due to 25-hydroxylase deficiency; selective 25-hydroxyvitamin D3 deficiency; VDDR1B; vitamin D hydroxylation-deficient rickets, type 1B
Parent terms: is a autosomal recessive disease; is a vitamin D-dependent rickets
Evidence codes: IAGP association of genotype and phenotype; IEA electronic annotation

Associated genes (1):
- CYP2R1 (cytochrome P450 family 2 subfamily R member 1): implicated via orthology, IEA based on cyp2r1 (Dre) | implicated, IAGP
